# autosomal dominant intellectual developmental disorder 35

Organism: Drosophila melanogaster
Source: Alliance of Genome Resources disease annotations
Evidence codes: IEA electronic annotation

An autosomal dominant intellectual developmental disorder that has material basis in an autosomal dominant mutation of the PPP2R5D gene on chromosome 6p21.1.

Associated genes (1):
- wrd (well-rounded): implicated via orthology, IEA based on PPP2R5D (Hsa)

Identifier: DOID:0070065
Synonyms: autosomal dominant mental retardation 35; autosomal dominant non-syndromic intellectual disability 35; HJS1; Houge-Janssens syndrome 1; INTELLECTUAL DISABILITY-MACROCEPHALY-HYPOTONIA-BEHAVIORAL ABNORMALITIES SYNDROME; MRD35
Parent terms: is a autosomal dominant intellectual developmental disorder; is a Houge-Janssens Syndrome
